GO term: carbohydrate transmembrane transporter activity
Species: Sus scrofa
Database: Gene Ontology annotations
Description: Enables the transfer of carbohydrate from one side of a membrane to the other.
Identifier: GO:0015144
Parent terms: is a transmembrane transporter activity
Child terms with annotated genes: carbohydrate:monoatomic cation symporter activity (13); oligosaccharide transmembrane transporter activity (4); glycerol transmembrane transporter activity (4); sugar transmembrane transporter activity (24)
Aspect: molecular function
Evidence codes: IEA electronic annotation

Genes annotated directly (1):
- TMEM144 (transmembrane protein 144): enables, IEA

Further genes annotated to more specific terms (30):
AQP1, AQP11, AQP2, AQP3, FDFT1, SLC23A1, SLC23A2, SLC2A1, SLC2A10, SLC2A11, SLC2A12, SLC2A2, SLC2A3, SLC2A4, SLC2A5, SLC2A7, SLC2A8, SLC2A9, SLC45A1, SLC45A2, SLC45A3, SLC45A4, SLC50A1, SLC5A1, SLC5A10,
SLC5A11, SLC5A2, SLC5A3, SLC5A4, SLC5A9
